# optic atrophy 1

Organism: Xenopus laevis
Source: Alliance of Genome Resources disease annotations
Evidence codes: IEA electronic annotation

An optic atrophy characterized by early childhood onset of visual impairment, temporal optic disc pallor, color vision deficits, and centrocecal scotoma of variable density that has material basis in heterozygous mutation in the OPA1 gene on chromosome 3q29.

Associated genes (4):
- opa1.L (optic atrophy 1 (autosomal dominant) L homeolog): implicated via orthology, IEA based on OPA1 (Hsa)
- opa1.S (optic atrophy 1 (autosomal dominant) S homeolog): implicated via orthology, IEA based on OPA1 (Hsa)
- wfs1.L (Wolfram syndrome 1 (wolframin) L homeolog): implicated via orthology, IEA based on WFS1 (Hsa)
- wfs1.S (Wolfram syndrome 1 (wolframin) S homeolog): implicated via orthology, IEA based on WFS1 (Hsa)

Identifier: DOID:0111441
Synonyms: AUTOSOMAL DOMINANT OPTIC ATROPHY CLASSIC FORM; autosomal dominant optic atrophy Kjer type; dominant optic atrophies; Dominant Optic Atrophy; hereditary optic atrophy, autosomal dominant; hereditary optic atrophy, dominant
Parent terms: is a autosomal dominant disease; is a mitochondrial metabolism disease; is a Hereditary Optic Atrophies
